Organism: Saccharomyces cerevisiae
Source: YeastEnrichr library GO Biological Process 2018
Set type: genes annotated to a Gene Ontology biological process

Genes (12):
MIC10, MIC60, MIC26, MIC27, AFG3, ATP14, UPS2, YTA12, TIM11, MIC12, ATP20, MIC19

Gene set: cristae formation (GO:0042407)
